Organism: Homo sapiens
Source: Harmonizome

ANO6, BMP2, IGF1, LEP, PHOSPHO1 (bone mineralization involved in bone maturation; The deposition of hydroxyapatite, involved in the progression of the skeleton from its formation to its mature state. (Gene Ontology, GO_0035630))
APOM, PON1 (regulation of plasma lipoprotein particle oxidation; Any process that modulates the frequency, rate or extent of lipoprotein oxidation, occurring in the blood plasma. (Gene Ontology, GO_0034444))
TBX3 (atrioventricular bundle cell differentiation; The process in which a relatively unspecialized cell acquires the specialized structural and/or functional features of a cell of the atrioventricular bundle. These cells are specialized cardiomyocytes that transmit signals from the AV node to the cardiac Purkinje fibers. (Gene Ontology, GO_0003167))
BCO1 (vitamin a biosynthetic process; The chemical reactions and pathways resulting in the formation of any of the vitamin A compounds, retinol, retinal (retinaldehyde) and retinoic acid. Animals cannot synthesize vitamin A de novo, but form it through oxidative cleavage of carotenoids. (Gene Ontology, GO_0035238))
GOLPH3, MYO18A, PRKCI, TMED10 (golgi vesicle budding; The evagination of the Golgi membrane, resulting in formation of a vesicle. (Gene Ontology, GO_0048194))
FOXC2 (positive regulation of vascular wound healing; Any process that increases the rate, frequency, or extent of blood vessel formation when new vessels emerge from the proliferation of pre-existing blood vessels and contribute to the series of events that restore integrity to damaged vasculature. (Gene Ontology, GO_0035470))
MMAA, MMAB, MMACHC (cobalamin biosynthetic process; The chemical reactions and pathways resulting in the formation of cobalamin (vitamin B12), a water-soluble vitamin characterized by possession of a corrin nucleus containing a cobalt atom. (Gene Ontology, GO_0009236))
BMP4, KLF4, TRIM15 (mesodermal cell fate determination; The cell fate determination process in which a cell becomes capable of differentiating autonomously into a mesoderm cell regardless of its environment; upon determination, the cell fate cannot be reversed. (Gene Ontology, GO_0007500))
PPARGC1A (cellular response to nitrite; Any process that results in a change in state or activity of a cell (in terms of movement, secretion, enzyme production, gene expression, etc.) as a result of a nitrate stimulus. (Gene Ontology, GO_0071250))
SLC1A6, SLC25A12, SLC25A13, SLC38A7 (l-aspartate transport; The directed movement of L-aspartate, the L-enantiomer of the anion of (2R)-2-aminobutanedioic acid, into, out of or within a cell, or between cells, by means of some agent such as a transporter or pore. (Gene Ontology, GO_0070778))
APOA2, DAGLA, LIPE (diacylglycerol catabolic process; The chemical reactions and pathways resulting in the breakdown of diacylglycerol, a glyceride in which any two of the R groups (positions not specified) are acyl groups while the remaining R group can be either H or an alkyl group. (Gene Ontology, GO_0046340))
EIF2A, EIF2AK3, INSIG1, INSIG2, LYN, SCAP (response to sterol depletion; Any process that results in a change in state or activity of a cell or an organism (in terms of movement, secretion, enzyme production, gene expression, etc.) as a result of a stimulus indicating deprivation of sterols. Sterols are a group of steroids characterized by the presence of one or more hydroxyl groups and a hydrocarbon side-chain in the molecule. (Gene Ontology, GO_0006991))
SALL1 (inductive cell-cell signaling; Signaling at short range between cells of different ancestry and developmental potential that results in one cell or group of cells effecting a developmental change in the other. This is often done by secretion of proteins by one cell which affects the neighboring cells and causes them to adopt a certain fate. (Gene Ontology, GO_0031129))
SLC11A2 (nickel cation transport; The directed movement of nickel (Ni) cations into, out of or within a cell, or between cells, by means of some agent such as a transporter or pore. (Gene Ontology, GO_0015675))
HDAC6, WFS1 (polyubiquitinated misfolded protein transport; The directed movement of misfolded polyubiquitinated proteins in a cell, including the movement of proteins between specific compartments or structures within a cell. (Gene Ontology, GO_0070845))
TBX2 (regulation of cardiac chamber formation; Any process that modulates the frequency, rate or extent of cardiac chamber formation. (Gene Ontology, GO_1901210))
ADA, MAPDA, ADA2, HPRT1, PRPS1 (hypoxanthine biosynthetic process; The chemical reactions and pathways resulting in the formation of hypoxanthine, 6-hydroxy purine, an intermediate in the degradation of adenylate. Its ribonucleoside is known as inosine and its ribonucleotide as inosinate. (Gene Ontology, GO_0046101))
SCN10A, SCN5A (bundle of his cell action potential; An action potential that occurs in a bundle of His cell. (Gene Ontology, GO_0086043))
HOXA1 (optokinetic behavior; The behavior of an organism pertaining to movement of the eyes and of objects in the visual field, as in nystagmus. (Gene Ontology, GO_0007634))
CSF2RB, IL3RA (interleukin-3-mediated signaling pathway; A series of molecular signals initiated by the binding of interleukin-3 to a receptor on the surface of a cell, and ending with regulation of a downstream cellular process, e.g. transcription. (Gene Ontology, GO_0038156))
PITX2 (superior vena cava morphogenesis; The process in which the anatomical structure of superior vena cava generated and organized. The superior vena cava is a blood vessel that transports blood from the upper body to the heart. (Gene Ontology, GO_0060578))
NLGN1, SYNDIG1 (synaptic vesicle localization; Any process in which a synaptic vesicle or vesicles are transported to, and/or maintained in, a specific location. (Gene Ontology, GO_0097479))
UGT3A2 (cellular response to genistein; Any process that results in a change in state or activity of a cell (in terms of movement, secretion, enzyme production, gene expression, etc.) as a result of a genistein stimulus. (Gene Ontology, GO_0071412))
ATP8A1, ATP8A2 (regulation of phospholipid translocation; Any process that modulates the frequency, rate or extent of the translocation, or flipping, of phospholipid molecules from one monolayer of a membrane bilayer to the opposite monolayer. (Gene Ontology, GO_0061091))
CST3, DPP4, FAP, TGFB1 (negative regulation of extracellular matrix disassembly; Any process that decreases the rate, frequency or extent of extracellular matrix disassembly. Extracellular matrix disassembly is a process that results in the breakdown of the extracellular matrix. (Gene Ontology, GO_0010716))
ORMDL3 (cellular sphingolipid homeostasis; Any biological process involved in the maintenance of an internal steady state of sphingolipids at the level of the cell. (Gene Ontology, GO_0090156))
MAP3K4, SOX9 (male germ-line sex determination; The determination of sex and sexual phenotype in a male organism's germ line. (Gene Ontology, GO_0019100))
ALDH7A1, CHDH (glycine betaine biosynthetic process; The chemical reactions and pathways resulting in the formation of glycine betaine, N-trimethylglycine. (Gene Ontology, GO_0031456))
SFXN5, SLC13A5, SLC25A1 (citrate transport; The directed movement of citrate, 2-hydroxy-1,2,3-propanetricarboyxlate, into, out of or within a cell, or between cells, by means of some agent such as a transporter or pore. (Gene Ontology, GO_0015746))
GDA (guanine catabolic process; The chemical reactions and pathways resulting in the breakdown of guanine, 2-amino-6-hydroxypurine, a purine that is one of the five main bases found in nucleic acids and a component of a number of phosphorylated guanosine derivatives whose metabolic or regulatory functions are important. (Gene Ontology, GO_0006147))

Collection: GO Biological Process Annotations 2015
